Organism: Homo sapiens
Source: miEAA, miRPathDB GO Biological process mature

microRNAs (15):
hsa-miR-125b-5p hsa-miR-29a-3p hsa-miR-126-3p hsa-miR-145-5p hsa-miR-223-3p hsa-miR-143-3p hsa-miR-503-5p hsa-miR-125a-5p hsa-miR-34a-3p hsa-miR-181b-5p hsa-miR-708-5p hsa-miR-34a-5p hsa-miR-451a hsa-miR-150-3p hsa-miR-376c-3p

microRNA set: regulation of intrinsic apoptotic signaling pathway by p53 class mediator
